Organism: Drosophila melanogaster
Source: Gene Ontology annotations
Aspect: biological process
Evidence codes: IBA biological aspect of ancestor; IEA electronic annotation

Genes annotated directly (3):
- EcR (Ecdysone receptor): involved in, IBA
- Eip75B (Ecdysone-induced protein 75B): involved in, IBA; IEA
- Hr96 (Hormone receptor-like in 96): involved in, IBA

Genes annotated directly: involved in, IEA (18):
svp Hr38 Hr83 Met ftz-f1 knrl ss kni eg dsf Hr78 Hr3 ERR Hnf4 Hr51 Hr4 tll Hr39

Further genes annotated to more specific terms (17):
- TP53INP (Tumor protein p53 inducible nuclear protein)
- IKKbeta (I-kappaB kinase beta)
- CG5515 (uncharacterized protein)
- cGlr2 (cGAS-like receptor 2)
- CG15605 (uncharacterized protein)
- cGlr1 (cGAS-like receptor 1)
- Set2 (SET domain containing 2)
- Rel (Relish)
- IKKepsilon (I-kappaB kinase epsilon)
- usp (ultraspiracle)
- Chd64 (Chd64)
- Nup358 (Nucleoporin 358kD)
- Oatp74D (Organic anion transporting polypeptide 74D)
- cry (cryptochrome)
- Fkbp39 (FK506-binding protein 39kD)
- Sting (sting)
- gce (germ cell-expressed bHLH-PAS)

GO term: intracellular receptor signaling pathway
The series of molecular signals initiated by a ligand binding to a receptor located within a cell.
Identifier: GO:0030522
Synonyms: intracellular receptor mediated signaling pathway; intracellular receptor-mediated signaling pathway; intracellular receptor-mediated signalling pathway
Parent terms: is a intracellular signal transduction
Child terms with annotated genes: cytoplasmic pattern recognition receptor signaling pathway (6); blue light signaling pathway (1); juvenile hormone mediated signaling pathway (5); nuclear receptor-mediated signaling pathway (10)
